# neuron (part 2 of 8)

Organism: Caenorhabditis elegans
Source: WormBase anatomy annotations
Further genes annotated only to more specific terms: 9911

Major cell type of nervous tissue, specialized for transmission of information in the form of patterns of impulses.

Genes expressed here, continued:
- dyrb-1: enriched, WBPaper00030839; WBPaper00031532 | uncertain, WBPaper00039784
- E02A10.3: enriched, WBPaper00030839; WBPaper00031532; WBPaper00037950; 2 more
- E04F6.10: enriched, WBPaper00030839; WBPaper00031532; WBPaper00037950; 3 more
- eat-16: WBPaper00003592 | enriched, WBPaper00030839; WBPaper00042548; WBPaper00048988; 1 more | partial, WBPaper00031681
- eat-18: enriched, WBPaper00030839; WBPaper00031532; WBPaper00042548; 2 more
- eat-3 (Dynamin-like GTPase OPA1, mitochondrial): WBPaper00031851 | enriched, WBPaper00037950
- eat-4: WBPaper00006525 | enriched, WBPaper00030839; WBPaper00031532; WBPaper00048988; 1 more
- ebp-1: WBPaper00065999
- ebp-2: WBPaper00065999 | enriched, WBPaper00030839
- ect-2: partial, WBPaper00026774
- edc-3: WBPaper00055343
- efn-4 (Ephrin-4): enriched, WBPaper00030839; WBPaper00031532; WBPaper00042548; 2 more
- egas-4: enriched, WBPaper00030839; WBPaper00031532; WBPaper00037950; 1 more
- egg-6: partial, WBPaper00040698
- egl-10: WBPaper00002370 | enriched, WBPaper00030839; WBPaper00031532; WBPaper00048988; 1 more
- egl-13: WBPaper00042395 | enriched, WBPaper00030839 | partial, WBPaper00047042
- egl-18: WBPaper00053860
- egl-19: WBPaper00065588 | enriched, WBPaper00030839; WBPaper00042548; WBPaper00048988; 1 more
- egl-2: WBPaper00003771 | enriched, WBPaper00048988; WBPaper00062103
- egl-21: enriched, WBPaper00030839; WBPaper00031532; WBPaper00037950; 3 more
- egl-23 (Potassium channel domain-containing protein): enriched, WBPaper00030839; WBPaper00031532; WBPaper00048988; 1 more
- egl-3: WBPaper00006525 | enriched, WBPaper00030839; WBPaper00031532; WBPaper00042548; 2 more
- egl-30 (Guanine nucleotide-binding protein subunit alpha): WBPaper00003742; WBPaper00006284 | enriched, WBPaper00030839; WBPaper00048988; WBPaper00062103
- egl-36: enriched, WBPaper00030839; WBPaper00031532; WBPaper00037950; 3 more
- egl-43 (Zinc finger protein egl-43): WBPaper00044190 | enriched, WBPaper00048988; WBPaper00062103
- egl-46: WBPaper00053860 | enriched, WBPaper00042548; WBPaper00048988
- egl-47: enriched, WBPaper00030839; WBPaper00031532; WBPaper00048988; 1 more
- egl-5: enriched, WBPaper00048988; WBPaper00062103 | partial, WBPaper00037946
- egl-8: WBPaper00003738; WBPaper00003742 | enriched, WBPaper00030839; WBPaper00048988; WBPaper00062103
- ehbp-1: enriched, WBPaper00037950; WBPaper00042548
- elks-1: enriched, WBPaper00030839; WBPaper00031532; WBPaper00048988; 1 more
- emb-8: WBPaper00052843
- endu-2: WBPaper00055032 | enriched, WBPaper00030839
- enpl-1: WBPaper00060476
- eor-1: WBPaper00041419
- epac-1: WBPaper00041405 | enriched, WBPaper00042548; WBPaper00048988; WBPaper00062103
- epg-7: WBPaper00042170
- epg-8: enriched, WBPaper00037950 | partial, WBPaper00037833
- epg-9 (Autophagy-related protein 101): WBPaper00041409
- eps-8: partial, WBPaper00027626; WBPaper00032244
- erg-28: WBPaper00050742 | enriched, WBPaper00037950
- ergo-1: WBPaper00065028
- eri-1 (3'-5' exonuclease eri-1): partial, WBPaper00006382
- ess-2: WBPaper00045690
- ets-10: WBPaper00056939 | partial, WBPaper00056939
- ets-5: enriched, WBPaper00030839; WBPaper00031532; WBPaper00037950; 1 more
- eva-1: enriched, WBPaper00030839; WBPaper00031532; WBPaper00042548; 2 more
- evl-20: enriched, WBPaper00031532 | partial, WBPaper00005256
- exc-4: partial, WBPaper00027655
- exc-7: WBPaper00058767 | enriched, WBPaper00030839; WBPaper00048988; WBPaper00062103
- exl-1: WBPaper00006263 | partial, WBPaper00027655
- exp-2 (BTB domain-containing protein): WBPaper00003840 | enriched, WBPaper00030839; WBPaper00031532; WBPaper00042548; 2 more
- eya-1: enriched, WBPaper00030839; WBPaper00031532; WBPaper00048988; 1 more
- F01E11.3: enriched, WBPaper00030839; WBPaper00037950; WBPaper00048988; 1 more
- F02A9.1: enriched, WBPaper00030839; WBPaper00031532; WBPaper00037950; 2 more
- F02E11.7: enriched, WBPaper00030839; WBPaper00031532; WBPaper00042548; 2 more
- F07A5.4: enriched, WBPaper00030839; WBPaper00037950; WBPaper00048988; 1 more
- F08F3.1: enriched, WBPaper00030839; WBPaper00037950; WBPaper00042548; 2 more
- F08G12.1: WBPaper00006525 | enriched, WBPaper00030839; WBPaper00031532
- F09E10.7: enriched, WBPaper00030839; WBPaper00031532; WBPaper00037950; 2 more
- F09G8.5: enriched, WBPaper00030839; WBPaper00031532; WBPaper00037950; 2 more
- F10E7.9: enriched, WBPaper00030839; WBPaper00031532; WBPaper00037950; 3 more
- F10E9.1: enriched, WBPaper00030839; WBPaper00031532; WBPaper00037950; 2 more
- F13E6.2: enriched, WBPaper00030839; WBPaper00031532; WBPaper00037950; 2 more
- F13E9.11: enriched, WBPaper00030839; WBPaper00031532; WBPaper00042548; 2 more
- F13H10.1: WBPaper00006525 | enriched, WBPaper00030839; WBPaper00037950
- F13H6.5: enriched, WBPaper00030839; WBPaper00031532; WBPaper00037950; 3 more
- F14B6.2: enriched, WBPaper00030839; WBPaper00031532; WBPaper00037950; 3 more
- F14D7.8 (PBPe domain-containing protein): enriched, WBPaper00030839; WBPaper00031532; WBPaper00048988; 1 more
- F15A4.5: enriched, WBPaper00030839; WBPaper00037950; WBPaper00048988; 1 more
- F15E6.9: enriched, WBPaper00030839; WBPaper00031532; WBPaper00037950; 1 more
- F16C3.1: enriched, WBPaper00030839; WBPaper00042548; WBPaper00048988; 1 more
- F17C8.6: enriched, WBPaper00030839; WBPaper00031532; WBPaper00042548; 1 more
- F18A11.5: enriched, WBPaper00030839; WBPaper00031532; WBPaper00048988; 1 more
- F18E9.1: enriched, WBPaper00030839; WBPaper00031532; WBPaper00037950; 2 more
- F19C7.8: enriched, WBPaper00030839; WBPaper00031532; WBPaper00037950; 3 more
- F20A1.4: enriched, WBPaper00030839; WBPaper00031532; WBPaper00042548; 2 more
- F20B6.4: enriched, WBPaper00030839; WBPaper00031532; WBPaper00037950; 2 more
- F20D6.11: enriched, WBPaper00030839; WBPaper00031532; WBPaper00037950; 1 more
- F20D6.8: enriched, WBPaper00030839; WBPaper00037950; WBPaper00042548; 2 more
- F21C10.3: enriched, WBPaper00030839; WBPaper00031532; WBPaper00048988; 1 more
- F22E5.9: uncertain, WBPaper00036040
- F22F1.3: enriched, WBPaper00030839; WBPaper00031532; WBPaper00037950; 2 more
- F23A7.3: enriched, WBPaper00031532; WBPaper00037950; WBPaper00048988; 1 more
- F23D12.3: enriched, WBPaper00030839; WBPaper00037950; WBPaper00048988; 1 more
- F23H12.7: enriched, WBPaper00030839; WBPaper00031532; WBPaper00037950; 1 more
- F26A1.8: WBPaper00005281 | enriched, WBPaper00062103
- F26A3.4: enriched, WBPaper00042548 | partial, WBPaper00029254
- F27C1.11: enriched, WBPaper00030839; WBPaper00031532; WBPaper00037950; 3 more
- F28C1.3: enriched, WBPaper00030839; WBPaper00031532; WBPaper00048988; 1 more
- F28D1.6: enriched, WBPaper00030839; WBPaper00031532; WBPaper00037950; 1 more
- F28E10.1: enriched, WBPaper00030839; WBPaper00031532; WBPaper00037950; 3 more
- F28F9.3: enriched, WBPaper00030839; WBPaper00031532; WBPaper00037950; 3 more
- F32A11.5: partial, WBPaper00005281
- F32B5.2: enriched, WBPaper00030839; WBPaper00031532; WBPaper00037950; 2 more
- F32B5.7 (Glycine-rich domain-containing protein 1;VWFD domain-containing protein): enriched, WBPaper00030839; WBPaper00031532; WBPaper00048988; 1 more
- F32D1.3: enriched, WBPaper00030839; WBPaper00031532; WBPaper00042548; 2 more
- F32D8.15: enriched, WBPaper00030839; WBPaper00037950; WBPaper00048988; 1 more
- F33G12.6: enriched, WBPaper00030839; WBPaper00031532; WBPaper00048988; 1 more
- F35A5.8: enriched, WBPaper00030839; WBPaper00031532; WBPaper00048988; 1 more
- F35D11.3: WBPaper00006525 | enriched, WBPaper00030839; WBPaper00031532; WBPaper00048988; 1 more
- F35H12.1: enriched, WBPaper00030839; WBPaper00037950; WBPaper00048988; 1 more
- F35H12.6: enriched, WBPaper00037950; WBPaper00042548; WBPaper00048988; 1 more
- F36D4.4: enriched, WBPaper00030839; WBPaper00031532; WBPaper00037950; 2 more
- F36H9.7: enriched, WBPaper00030839; WBPaper00037950; WBPaper00042548; 2 more
- F37A8.5: enriched, WBPaper00030839; WBPaper00031532; WBPaper00048988; 1 more
- F37H8.5: WBPaper00006525; WBPaper00038444
- F38B2.2: enriched, WBPaper00030839; WBPaper00031532; WBPaper00048988; 1 more
- F38B6.6: enriched, WBPaper00030839; WBPaper00042548; WBPaper00048988; 1 more
- F39H12.3: enriched, WBPaper00030839; WBPaper00031532; WBPaper00037950; 2 more
- F40A3.4: enriched, WBPaper00030839; WBPaper00031532; WBPaper00037950; 2 more
- F40A3.7: enriched, WBPaper00030839; WBPaper00031532; WBPaper00037950; 3 more
- F40F8.1: partial, WBPaper00035098
- F41E7.6: enriched, WBPaper00062103 | partial, WBPaper00005480
- F43C9.2: enriched, WBPaper00030839; WBPaper00031532; WBPaper00037950; 2 more
- F44G4.7: enriched, WBPaper00030839; WBPaper00037950; WBPaper00042548; 2 more
- F46B6.2: enriched, WBPaper00030839; WBPaper00031532; WBPaper00037950; 1 more
- F46C5.2: enriched, WBPaper00030839; WBPaper00031532; WBPaper00037950; 2 more
- F46C5.4 (uncharacterized protein): enriched, WBPaper00030839; WBPaper00031532; WBPaper00037950; 3 more
- F46G11.4: enriched, WBPaper00030839; WBPaper00031532; WBPaper00037950; 3 more
- F47B10.8: enriched, WBPaper00030839; WBPaper00037950; WBPaper00042548; 1 more
- F47D12.3: enriched, WBPaper00030839; WBPaper00037950; WBPaper00048988; 1 more
- F47E1.1: enriched, WBPaper00030839; WBPaper00031532; WBPaper00037950; 1 more
- F47F2.1: enriched, WBPaper00030839; WBPaper00031532; WBPaper00042548; 2 more
- F47G4.4: enriched, WBPaper00030839; WBPaper00042548; WBPaper00048988; 1 more
- F48A9.2: enriched, WBPaper00030839; WBPaper00031532; WBPaper00037950; 1 more
- F49C12.11: WBPaper00036040
- F49E10.4: enriched, WBPaper00030839; WBPaper00031532; WBPaper00048988; 1 more
- F49E12.7: enriched, WBPaper00030839; WBPaper00031532; WBPaper00037950; 2 more
- F49E2.5: WBPaper00002319 | enriched, WBPaper00030839
- F53A10.2: partial, WBPaper00006194
- F53B1.3: enriched, WBPaper00030839; WBPaper00037950; WBPaper00048988; 1 more
- F53B7.4: enriched, WBPaper00030839; WBPaper00031532; WBPaper00037950; 1 more
- F54C9.7 (uncharacterized protein): enriched, WBPaper00030839; WBPaper00031532; WBPaper00037950; 2 more
- F54D1.1: enriched, WBPaper00030839; WBPaper00031532; WBPaper00037950; 1 more
- F54E4.3 (DUF19 domain-containing protein): enriched, WBPaper00030839; WBPaper00031532; WBPaper00037950; 2 more
- F54E4.4: enriched, WBPaper00030839; WBPaper00031532; WBPaper00048988; 1 more
- F54F12.2: enriched, WBPaper00030839; WBPaper00037950; WBPaper00042548; 2 more
- F54G2.1: enriched, WBPaper00030839; WBPaper00031532; WBPaper00048988; 1 more
- F55C12.4: enriched, WBPaper00030839; WBPaper00031532; WBPaper00037950; 3 more
- F55D10.4: enriched, WBPaper00030839; WBPaper00037950; WBPaper00048988; 1 more
- F56A11.4: enriched, WBPaper00030839; WBPaper00031532; WBPaper00048988; 1 more
- F56F10.2 (F-box domain-containing protein): enriched, WBPaper00030839; WBPaper00031532; WBPaper00037950; 2 more
- F57B7.2: enriched, WBPaper00030839; WBPaper00031532; WBPaper00037950; 2 more
- F57C7.4: enriched, WBPaper00030839; WBPaper00031532; WBPaper00037950; 2 more
- F57C9.6: enriched, WBPaper00030839; WBPaper00037950; WBPaper00048988; 1 more
- F58B4.2: enriched, WBPaper00030839; WBPaper00031532; WBPaper00037950; 1 more
- F58H1.7: enriched, WBPaper00030839; WBPaper00031532; WBPaper00048988; 1 more
- F59B8.1: enriched, WBPaper00030839; WBPaper00031532; WBPaper00037950; 3 more
- F59G1.4: enriched, WBPaper00030839; WBPaper00031532; WBPaper00037950; 2 more
- fax-1 (Nuclear hormone receptor family member fax-1): enriched, WBPaper00030839; WBPaper00037950; WBPaper00048988; 1 more
- fbxa-167: enriched, WBPaper00030839; WBPaper00031532; WBPaper00037950; 1 more
- fbxa-24: enriched, WBPaper00030839; WBPaper00031532; WBPaper00048988; 1 more
- fdgt-1 (Facilitated glucose transporter protein 1)
- feh-1: enriched, WBPaper00030839; WBPaper00031532; WBPaper00048988; 1 more
- fkh-10: enriched, WBPaper00030839; WBPaper00037950; WBPaper00048988; 1 more
- fkh-8: enriched, WBPaper00030839; WBPaper00031532; WBPaper00037950; 2 more | partial, WBPaper00030829
- fkh-9: WBPaper00042262; WBPaper00055424
- fln-1: uncertain, WBPaper00037051
- flp-1: enriched, WBPaper00030839; WBPaper00048988; WBPaper00062103 | partial, WBPaper00030829
- flp-10: enriched, WBPaper00030839; WBPaper00031532; WBPaper00048988; 1 more
- flp-11: enriched, WBPaper00030839; WBPaper00031532; WBPaper00037950; 3 more | partial, WBPaper00049336
- flp-12: enriched, WBPaper00030839; WBPaper00031532; WBPaper00048988; 1 more
- flp-13: enriched, WBPaper00030839; WBPaper00031532; WBPaper00037950; 3 more | partial, WBPaper00024970; WBPaper00030829
- flp-14: enriched, WBPaper00037950; WBPaper00042548; WBPaper00048988; 1 more
- flp-16: enriched, WBPaper00030839; WBPaper00031532; WBPaper00048988; 1 more
- flp-17: enriched, WBPaper00030839; WBPaper00031532; WBPaper00037950; 3 more | partial, WBPaper00005281
- flp-18: enriched, WBPaper00030839; WBPaper00031532; WBPaper00042548; 2 more
- flp-19: enriched, WBPaper00030839; WBPaper00031532; WBPaper00042548; 2 more
- flp-2: enriched, WBPaper00030839; WBPaper00031532; WBPaper00048988; 1 more
- flp-21 (GLGPRPLRF-amide): enriched, WBPaper00030839; WBPaper00031532; WBPaper00037950; 3 more
- flp-22 (SPSAKWMRF-amide 3): enriched, WBPaper00030839; WBPaper00031532; WBPaper00037950; 2 more
- flp-24: enriched, WBPaper00030839; WBPaper00031532; WBPaper00037950; 2 more
- flp-25 (FMRF-Like Peptide): enriched, WBPaper00037950; WBPaper00048988; WBPaper00062103 | partial, WBPaper00030829
- flp-27: enriched, WBPaper00030839; WBPaper00037950; WBPaper00042548; 2 more
- flp-3: enriched, WBPaper00030839; WBPaper00031532; WBPaper00048988; 1 more | partial, WBPaper00062108
- flp-33: enriched, WBPaper00037950; WBPaper00042548; WBPaper00048988; 1 more
- flp-4: enriched, WBPaper00030839; WBPaper00031532; WBPaper00037950; 2 more
- flp-5: enriched, WBPaper00030839; WBPaper00031532; WBPaper00037950; 3 more
- flp-6: enriched, WBPaper00030839; WBPaper00031532; WBPaper00037950; 2 more
- flp-7: enriched, WBPaper00030839; WBPaper00031532; WBPaper00037950; 2 more
- flp-8: enriched, WBPaper00030839; WBPaper00031532; WBPaper00037950; 3 more
- flp-9: enriched, WBPaper00030839; WBPaper00031532; WBPaper00037950; 3 more
- flr-4: partial, WBPaper00055060
- fmi-1 (Cadherin EGF LAG seven-pass G-type receptor fmi-1): enriched, WBPaper00030839; WBPaper00031532; WBPaper00048988; 1 more
- fmo-2: partial, WBPaper00053798; WBPaper00062603
- fox-1: WBPaper00003390 | enriched, WBPaper00048988; WBPaper00062103
- fre-1: WBPaper00006128
- frpr-1: enriched, WBPaper00062103 | partial, WBPaper00062108
- frpr-14: enriched, WBPaper00030839; WBPaper00037950; WBPaper00042548; 2 more
- frpr-15: enriched, WBPaper00030839; WBPaper00042548; WBPaper00048988; 1 more
- frpr-16: enriched, WBPaper00030839; WBPaper00031532; WBPaper00042548; 2 more
- frpr-17 (G-protein coupled receptors family 1 profile domain-containing protein): enriched, WBPaper00030839; WBPaper00031532; WBPaper00037950; 1 more
- frpr-18: enriched, WBPaper00030839; WBPaper00042548; WBPaper00048988; 1 more
- frpr-21: enriched, WBPaper00030839; WBPaper00031532; WBPaper00037950; 2 more
- frpr-3: enriched, WBPaper00030839; WBPaper00042548; WBPaper00048988; 1 more | partial, WBPaper00049336
- frpr-4: WBPaper00048822 | enriched, WBPaper00048988; WBPaper00062103
- frpr-7: enriched, WBPaper00030839; WBPaper00037950; WBPaper00048988; 1 more
- fsn-1 (F-box/SPRY domain-containing protein 1): WBPaper00024212 | enriched, WBPaper00030839; WBPaper00031532
- ftt-2: enriched, WBPaper00030839 | partial, WBPaper00027763
- fust-1: WBPaper00062110
- gar-1 (G-protein coupled receptors family 1 profile domain-containing protein;putative muscarinic acetylcholine receptor gar-1): enriched, WBPaper00030839; WBPaper00031532; WBPaper00048988; 1 more
- gar-2: enriched, WBPaper00030839; WBPaper00031532; WBPaper00042548; 2 more
- gar-3: enriched, WBPaper00030839; WBPaper00031532; WBPaper00042548; 2 more
- gbb-2: enriched, WBPaper00030839; WBPaper00031532; WBPaper00048988; 1 more
- gcy-11: enriched, WBPaper00030839; WBPaper00031532; WBPaper00037950; 2 more
- gcy-18: enriched, WBPaper00030839; WBPaper00037950; WBPaper00048988; 1 more
- gcy-21: enriched, WBPaper00030839; WBPaper00031532; WBPaper00048988; 1 more
- gcy-23: enriched, WBPaper00030839; WBPaper00031532; WBPaper00048988; 1 more
- gcy-25: WBPaper00060815 | enriched, WBPaper00062103
- gcy-28: WBPaper00032215 | enriched, WBPaper00030839; WBPaper00037950; WBPaper00048988; 1 more
- gcy-32: enriched, WBPaper00030839; WBPaper00031532; WBPaper00037950; 1 more
- gcy-8: enriched, WBPaper00030839; WBPaper00031532; WBPaper00048988; 1 more
- gfrp-1: WBPaper00046585
- glb-11: enriched, WBPaper00030839; WBPaper00031532; WBPaper00042548; 2 more
- glb-15: enriched, WBPaper00030839; WBPaper00031532; WBPaper00037950; 3 more
- glb-17 (Globin domain-containing protein): enriched, WBPaper00030839; WBPaper00037950; WBPaper00048988; 1 more
- glb-18: WBPaper00006525 | enriched, WBPaper00030839; WBPaper00031532; WBPaper00037950; 3 more
- glb-2: enriched, WBPaper00030839; WBPaper00037950; WBPaper00048988; 1 more
- glb-20: enriched, WBPaper00030839; WBPaper00042548; WBPaper00048988; 1 more
- glb-22: enriched, WBPaper00030839; WBPaper00037950; WBPaper00048988; 1 more
- glb-23: enriched, WBPaper00030839; WBPaper00031532; WBPaper00037950; 3 more
- glb-27: enriched, WBPaper00030839; WBPaper00031532; WBPaper00037950; 2 more
- glb-29: enriched, WBPaper00030839; WBPaper00031532; WBPaper00037950; 2 more
- glb-30 (Globin domain-containing protein): enriched, WBPaper00030839; WBPaper00037950; WBPaper00048988; 1 more
- glb-32: enriched, WBPaper00030839; WBPaper00037950; WBPaper00042548; 2 more
- glb-33: enriched, WBPaper00030839; WBPaper00031532; WBPaper00037950; 3 more
- glb-7: enriched, WBPaper00030839; WBPaper00031532; WBPaper00037950; 2 more
- glc-3 (Ig-like domain-containing protein): enriched, WBPaper00030839; WBPaper00031532; WBPaper00037950; 3 more
- glc-4: enriched, WBPaper00030839; WBPaper00031532; WBPaper00037950; 3 more
- glf-1: partial, WBPaper00026629
- glp-1: WBPaper00041920
- glr-1 (Glutamate receptor 1): WBPaper00002309; WBPaper00005622 | enriched, WBPaper00030839; WBPaper00031532; WBPaper00037950; 3 more
- glr-2: WBPaper00005622 | enriched, WBPaper00030839; WBPaper00031532; WBPaper00037950; 2 more
- glr-4: enriched, WBPaper00030839; WBPaper00031532; WBPaper00037950; 3 more
- glr-5: enriched, WBPaper00030839; WBPaper00031532; WBPaper00037950; 2 more
- gly-12: WBPaper00006525 | enriched, WBPaper00030839; WBPaper00042548; WBPaper00048988; 1 more
- gly-2: enriched, WBPaper00030839; WBPaper00031532; WBPaper00037950; 2 more
- gnrr-1: enriched, WBPaper00031532; WBPaper00037950; WBPaper00048988; 1 more
- gnrr-2: enriched, WBPaper00030839; WBPaper00042548; WBPaper00048988; 1 more
- gnrr-5: enriched, WBPaper00037950; WBPaper00042548; WBPaper00048988; 1 more
- goa-1: WBPaper00002142 | enriched, WBPaper00030839; WBPaper00031532; WBPaper00048988; 1 more
- gopc-1: enriched, WBPaper00030839; WBPaper00037950; WBPaper00042548; 1 more
- got-1.2: WBPaper00054184
- gpa-1: enriched, WBPaper00030839; WBPaper00031532; WBPaper00037950; 2 more
- gpa-11: enriched, WBPaper00037950; WBPaper00062103 | uncertain, WBPaper00060815
- gpa-13: enriched, WBPaper00030839; WBPaper00037950; WBPaper00062103 | partial, WBPaper00060815
- gpa-14 (Guanine nucleotide-binding protein alpha-14 subunit): enriched, WBPaper00030839; WBPaper00031532; WBPaper00037950; 3 more
- gpa-15: enriched, WBPaper00030839; WBPaper00031532; WBPaper00037950; 2 more
- gpa-2: enriched, WBPaper00030839; WBPaper00031532; WBPaper00037950; 2 more
- gpa-7: WBPaper00006525; WBPaper00003465 | enriched, WBPaper00031532; WBPaper00037950; WBPaper00048988; 1 more
- gpb-1: WBPaper00002525 | enriched, WBPaper00030839; WBPaper00031532; WBPaper00048988; 1 more
- gpb-2: WBPaper00004687; WBPaper00004713 | enriched, WBPaper00030839; WBPaper00031532; WBPaper00048988; 1 more
- gpc-1: enriched, WBPaper00030839; WBPaper00031532; WBPaper00037950; 3 more
- gpc-2: WBPaper00005150 | enriched, WBPaper00030839; WBPaper00031532; WBPaper00048988 | partial, WBPaper00029109
- gpcp-1: enriched, WBPaper00030839; WBPaper00031532; WBPaper00048988; 1 more
- gpd-2: WBPaper00041915 | enriched, WBPaper00030839
- gpla-1: enriched, WBPaper00030839; WBPaper00031532; WBPaper00037950; 2 more
- gpr-158: enriched, WBPaper00030839; WBPaper00031532; WBPaper00042548; 2 more
- grd-7: WBPaper00003717 | enriched, WBPaper00062103
- grk-1: enriched, WBPaper00030839; WBPaper00031532; WBPaper00048988; 1 more
- grl-8: enriched, WBPaper00030839; WBPaper00031532; WBPaper00048988; 1 more
- gst-11: enriched, WBPaper00030839; WBPaper00031532; WBPaper00037950; 2 more
- gst-40: enriched, WBPaper00030839; WBPaper00037950; WBPaper00042548; 2 more
- gtnt-18: enriched, WBPaper00030839; WBPaper00031532; WBPaper00037950; 1 more
- H03A11.2 (NLPC_P60 domain-containing protein): enriched, WBPaper00030839; WBPaper00031532; WBPaper00037950 | partial, WBPaper00030829
- H03E18.2: enriched, WBPaper00030839; WBPaper00042548; WBPaper00048988; 1 more
- H04M03.12: enriched, WBPaper00030839; WBPaper00031532; WBPaper00037950; 2 more
- H10D18.5 (DUF7153 domain-containing protein): enriched, WBPaper00030839; WBPaper00031532; WBPaper00037950; 3 more
- H10E21.5: enriched, WBPaper00037950; WBPaper00042548; WBPaper00048988; 1 more
- H11E01.3: enriched, WBPaper00030839; WBPaper00031532; WBPaper00042548; 2 more
- H14E04.3: enriched, WBPaper00030839; WBPaper00031532; WBPaper00037950; 2 more
- H35B03.1: enriched, WBPaper00030839; WBPaper00031532; WBPaper00037950; 2 more
- H35N09.1: enriched, WBPaper00030839; WBPaper00031532; WBPaper00037950; 1 more
- ham-2: WBPaper00003422
- ham-3: WBPaper00006525 | enriched, WBPaper00030839; WBPaper00031532
- hbl-1: enriched, WBPaper00042548; WBPaper00048988 | partial, WBPaper00030829
- hda-1: WBPaper00043890
- hecw-1: enriched, WBPaper00030839; WBPaper00031532; WBPaper00037950; 2 more
- hel-1: WBPaper00047131
- hen-1: enriched, WBPaper00030839; WBPaper00037950; WBPaper00048988; 1 more | partial, WBPaper00005300
- hex-1: WBPaper00006525 | enriched, WBPaper00031532; WBPaper00048988; WBPaper00062103
- hid-1: enriched, WBPaper00030839; WBPaper00031532; WBPaper00037950; 1 more
- hipr-1: WBPaper00005786
- hlh-11: WBPaper00060683 | enriched, WBPaper00030839; WBPaper00031532
- hlh-13: enriched, WBPaper00030839; WBPaper00031532; WBPaper00037950; 1 more
- hlh-2 (Helix-loop-helix protein hlh-2): partial, WBPaper00002826
- hlh-3: WBPaper00053860
- hlh-34: WBPaper00006525 | enriched, WBPaper00030839; WBPaper00062103
- hot-2: enriched, WBPaper00030839; WBPaper00037950; WBPaper00048988; 1 more
- hot-3: enriched, WBPaper00037950; WBPaper00042548; WBPaper00048988; 1 more
- hot-4: enriched, WBPaper00037950; WBPaper00042548; WBPaper00048988; 1 more
- hot-5: enriched, WBPaper00030839; WBPaper00031532; WBPaper00037950; 1 more
- hot-6: enriched, WBPaper00030839; WBPaper00037950; WBPaper00042548; 1 more
- hot-7: enriched, WBPaper00030839; WBPaper00037950; WBPaper00042548; 2 more
- hpk-1: WBPaper00053206 | enriched, WBPaper00042548; WBPaper00048988
- hrpc-1: enriched, WBPaper00031532 | partial, WBPaper00005281
- hrpk-1: WBPaper00058673
- hsf-1: WBPaper00039792
- hsp-16.41 (Heat shock protein Hsp-16.41): WBPaper00001340
- hsp-60: WBPaper00050899
- hsp-90: partial, WBPaper00033089
- hst-3.2: WBPaper00041895; WBPaper00045532 | enriched, WBPaper00042548; WBPaper00048988; WBPaper00062103 | partial, WBPaper00041895
- hst-6: WBPaper00006471
- ida-1: enriched, WBPaper00030839; WBPaper00031532; WBPaper00037950; 3 more
- idpp-15: WBPaper00002318
- ife-2: partial, WBPaper00029088
- ift-139: enriched, WBPaper00030839; WBPaper00031532; WBPaper00048988; 1 more
- ift-43: enriched, WBPaper00030839; WBPaper00031532; WBPaper00048988; 1 more
- ift-81: enriched, WBPaper00031532; WBPaper00037950; WBPaper00048988; 1 more
- ifta-1 (Anaphase-promoting complex subunit 4-like WD40 domain-containing protein): enriched, WBPaper00030839; WBPaper00031532; WBPaper00048988; 1 more
- ifta-2: enriched, WBPaper00030839; WBPaper00037950; WBPaper00048988; 1 more
- iglr-1: enriched, WBPaper00030839; WBPaper00031532; WBPaper00037950; 3 more
- iglr-2: WBPaper00060786 | enriched, WBPaper00030839
- iglr-3: enriched, WBPaper00030839; WBPaper00031532; WBPaper00048988; 1 more
- ilcr-1: enriched, WBPaper00030839; WBPaper00037950; WBPaper00048988; 1 more | partial, WBPaper00050664
- ilcr-2: partial, WBPaper00050664
- ilys-4: enriched, WBPaper00030839; WBPaper00031532; WBPaper00048988; 1 more | partial, WBPaper00024970
- ima-3: WBPaper00057211
- inf-1: enriched, WBPaper00030839 | partial, WBPaper00029254
- ing-3: partial, WBPaper00032356
- inpp-1: WBPaper00048538 | enriched, WBPaper00030839; WBPaper00031532; WBPaper00042548; 2 more
- ins-1: enriched, WBPaper00030839; WBPaper00031532; WBPaper00037950; 3 more
- ins-17: WBPaper00050496 | enriched, WBPaper00030839; WBPaper00031532; WBPaper00037950; 3 more
- ins-18: enriched, WBPaper00030839; WBPaper00031532; WBPaper00037950; 2 more
- ins-21 (putative insulin-like peptide alpha-type 1): enriched, WBPaper00030839; WBPaper00031532; WBPaper00037950; 1 more
- ins-22: enriched, WBPaper00030839; WBPaper00031532; WBPaper00037950; 2 more | partial, WBPaper00030829
- ins-23 (putative insulin-like peptide alpha-type 3): enriched, WBPaper00030839; WBPaper00031532; WBPaper00037950; 1 more
- ins-24 (INSulin related): enriched, WBPaper00030839; WBPaper00031532; WBPaper00037950; 3 more
- ins-26: enriched, WBPaper00030839; WBPaper00031532; WBPaper00037950; 3 more
- ins-27: partial, WBPaper00061409
- ins-30: enriched, WBPaper00030839; WBPaper00031532; WBPaper00037950; 3 more
- ins-4: WBPaper00062015 | enriched, WBPaper00042548; WBPaper00048988; WBPaper00062103 | partial, WBPaper00058800
- ins-7: partial, WBPaper00031230
- inx-1: enriched, WBPaper00030839; WBPaper00031532; WBPaper00042548; 2 more | partial, WBPaper00005286
- inx-3: WBPaper00005286
- irk-3: WBPaper00040701 | enriched, WBPaper00031532; WBPaper00037950; WBPaper00048988; 1 more
- ist-1: enriched, WBPaper00030839; WBPaper00037950; WBPaper00048988; 1 more
- isy-1: WBPaper00054192
- itsn-1: partial, WBPaper00031112
- jbts-14: enriched, WBPaper00030839; WBPaper00031532; WBPaper00037950; 1 more
- jip-1: enriched, WBPaper00030839; WBPaper00031532; WBPaper00037950; 2 more
- jkk-1: WBPaper00003607 | enriched, WBPaper00030839; WBPaper00031532; WBPaper00037950; 3 more

Identifier: WBbt:0003679
Parent terms: is a Cell; part of nervous system
Child terms with annotated genes: lateral ganglion right neuron (5088); lateral ganglion left neuron (5092); interneuron (9551); GABAergic neuron (3216); retrovesicular ganglion neuron (2519); motor neuron (6222); pharyngeal neuron (4512); preanal ganglion neuron (2248); sensory neuron (11440); dopaminergic neuron (2354); head neuron (8982); somatic neuron (8047); tail neuron (4345); ciliated neuron (9344); AUA (525); CAN (672); glutamatergic neuron (1147); serotonergic neuron (4185); cholinergic neuron (5027)
